organelle subcompartment
Xenopus laevis, Gene Ontology annotations

A compartment that consists of a lumen and an enclosing membrane, and is part of an organelle.

Identifier: GO:0031984
Synonyms: suborganelle compartment
Parent terms: is a cellular anatomical structure; part of membrane-bounded organelle; part of intracellular organelle
Child terms with annotated genes: Golgi apparatus subcompartment (152); endoplasmic reticulum subcompartment (823)
Aspect: cellular component
Further genes annotated only to more specific terms: 967
Evidence codes: IEA electronic annotation

Genes annotated directly (2):
- pld1.L (phospholipase D1 L homeolog): located in, IEA
- pld1.S (phospholipase D1 S homeolog): located in, IEA
